GO term: wybutosine biosynthetic process
Species: Candida tropicalis MYA-3404
Database: Gene Ontology annotations
Description: The chemical reactions and pathways resulting in the formation of wybutosine, 3H-imidazo[1,2-alpha]purine-7-butanoic acid, 4,9-dihydro- alpha-[(methoxycarbonyl)amino]- 4,6-dimethyl-9-oxo- 3-beta-D-ribofuranosyl methyl ester, a modified nucleoside found in some tRNA molecules.
Identifier: GO:0031591
Synonyms: yW biosynthesis; yW biosynthetic process
Parent terms: is a tRNA modification; is a glycosyl compound biosynthetic process
Aspect: biological process
Evidence codes: IEA electronic annotation

Genes annotated directly (1):
- TRM12 (Trm12p): acts upstream of or within, IEA
